Organism: Sus scrofa
Source: Gene Ontology annotations
Aspect: biological process
Evidence codes: IEA electronic annotation

Genes annotated directly: involved in, IEA (5):
- PTPRM (protein tyrosine phosphatase receptor type M)
- NRP1 (neuropilin 1)
- SLIT2 (slit guidance ligand 2)
- ROBO2 (roundabout guidance receptor 2)
- VEGFA (vascular endothelial growth factor A)

GO term: retinal ganglion cell axon guidance
The process in which the migration of an axon growth cone of a retinal ganglion cell (RGC) is directed to its target in the brain in response to a combination of attractive and repulsive cues.
Identifier: GO:0031290
Synonyms: retinal ganglion cell axon pathfinding
Parent terms: is a axon guidance
